Prostate_Xu06_31genes
Homo sapiens, GeneSigDB

Table 2. Genes stimulated by at least 2-fold after 2  4  and 8 hours of DHT treatment NOTE: Some highly DHT-stimulated genes  such as PSA  are not included because their induction was <2-fold at 2 hours (PSA was induced 1.9-fold at 2 hours but strongly induced at later times).

Tissue: Prostate
Study organism: Human
Platform: affy_U133A
Source paper: PMID 16885382, Table21

Genes (26):
ADRB3, PMAIP1, DIO2, CASP8, SULT2A1, STAT5A, STARD8, SLC1A3, ASCL1, H3C12, KPNA1, NFKBIA, GPR20, SNAI2, PTGER4, SLCO1B1, DPP4, CCL16, C1orf116, TMPRSS2, ROM1, GRWD1, C1orf21, RAB3B, CHI3L1,
GAS8-AS1
